Organism: Rattus norvegicus
Source: Rat Genome Database disease ontology annotations
Evidence codes: ISO sequence orthology

Genes annotated directly (2):
- Robo3 (roundabout guidance receptor 3): ISO from CTD
- Dcc (DCC netrin 1 receptor): ISO from CTD PMID:28250456

Disease: Familial Horizontal Gaze Palsy with Progressive Scoliosis
Identifier: DOID:9004787
Synonyms: Familial Idiopathic Scoliosis Associated with Congenital Encephalopathy; Familial Infantile Scoliosis Associated with Bilateral Paralysis of Conjugate Gaze; Hgpps; Horizontal Gaze Palsy with Progressive Scoliosis
Parent terms: is a scoliosis; is a chronic progressive external ophthalmoplegia
Child terms with annotated genes: Familial Horizontal Gaze Palsy with Progressive Scoliosis, 2 (1); Familial Horizontal Gaze Palsy with Progressive Scoliosis, 1 (1)
